autoimmune lymphoproliferative syndrome type 2B
Homo sapiens, GenCC gene-disease validity submissions

Identifier: MONDO:0011804

Genes (1):
- CASP8 (caspase 8): moderate (autosomal recessive, Ambry Genetics); strong (autosomal recessive, Labcorp Genetics (formerly Invitae)) PMID:121294 PMID:9729047; supportive (autosomal recessive, Orphanet) PMID:16446975 PMID:20301287; definitive (autosomal recessive, ClinGen) PMID:12353035 PMID:25814141
